MP_ABNORMAL_COAT_HAIR_PIGMENTATION
Mus musculus, MSigDB 2026.2.Mm, Mammalian Phenotype Ontology

irregular or unusual pigmentation of the hair

Exact source: MP:0002075

Members (435):
Tnrc6c Hps3 Pah Kctd19 Cep350 Edar Naa10 Atrn Trp53 Plxnb2 Brat1 Zfp711 Polg Lama4 Rack1 Pepd Atr Abcd3 Hells Otogl Cxcl17 Med12l Fancl Frem2 Trip13
Krt4 Tuba8 Gt(ROSA)26Sor Cldn13 Otc Kitl Pcbd1 Mon1b Cgref1 Snai2 Krt35 Bloc1s3 Dock7 Dph6 Mfsd12 Tfec Psg26 Prkcz Dhx38 Mlana Mon2 Smc3 Rbm6 Csnk1g2 Spag9
Cidea Mlph Atp9b Slc6a19 Mir129-2 Heatr4 Apex2 Pax3 Htr2c Myom2 Sox10 Bltp2 Brip1 Dnajb2 Igfbp3 Aph1c Corin Sik2 Ecpas Oca2 Klhl5 Gsto1 Setd5 Mmaa Elovl3
Edem3 Eml4 Arpc5l Rabggta Scaf8 Gcnt7 Adamts20 Ints7 Trappc6a Hps5 Tmprss6 Rag1 Ppfibp1 Samd11 Crcp Foxn1 Zc3h4 Zzef1 Mc1r Hps6 Col1a1 Tmem131 Erp44 Chmp7 Wwtr1
Zswim5 Ppp5c Fscn1 Vps33a Cabp2 Tmc4 Pts Polr1c Sparc Polr2h Eif3d Liph Ptprk Fam24b Crot Pxdn Ppfia1 Tedc2 Uqcrfs1 Xylt1 Slc24a3 Dimt1 Sox2 Ercc2 Agbl1
Slc30a4 Hps1 Srsf4 Zfp706 Mypn Arf2 Sf3b3 Mcm2 Chic2 Tspyl1 Tm9sf3 Asap3 4930453N24Rik Tpbgl Edaradd Hlcs Kynu Cux1 Obp2a Zfp512 Klhl32 Sel1l3 Vps26c Cdc123 Rab27a
Bcl2 Gpr161 Phkb Alg8 Mgme1 Adcy1 Cdc23 Tyr Pomc Bms1 Rnf34 Bloc1s4 Mkln1 Btd Ddx59 Mtmr6 Zic2 Rps7 Pcm1 Eif3f Bnc1 Ap3b1 Rigi Bloc1s5 Atp7a
Nt5dc1 Rhbdf2 Col17a1 Ntrk1 Rps19 Rab28 Gtf2ird1 Irx6 Atp2b3 Trank1 D430041D05Rik Fnta Snap23 Qsox1 Ruvbl2 Dcaf15 Atxn7l3 Carmil2 Acy1 Hdac7 Rln3 St7 Mysm1 Fndc3b Arpc2
Gna11 Cdc42ep5 Rprd2 Rxylt1 Brca1 Cog6 Tmem175 Pax6 Slc45a2 Cop1 Bace2 Dync1li2 Szt2 Ophn1 Yeats2 Srsf5 Bend3 Cbl Cystm1 Zeb1 Wnt10a Krt71 Dcp2 C7 Adam17
Rbpms2 Cspp1 Fbxo10 Tpcn2 Tbx19 Gsta4 Mapk15 Ubiad1 Ankle1 Wdr6 Vdr Dapl1 Slc7a11 Tesk2 Ednrb Casr Endog Myo10 L1cam Nol9 Rnf168 Rxra Ostm1 Mpv17 Gpc3
Fcrla Pmel Luc7l Utp20 Pde3b Bex2 Gnaq U2af1 Tyrp1 D5Ertd579e Brd3 Dnase1l2 Slc45a4 Cisd2 Dguok Zc3h13 Krt17 Snx5 Hephl1 Tmem72 Ttc7b Gata3 Mgrn1 Lmod3 Edn3
Mprip Saxo4 a Prss2 Chfr Cyp4f14 Plod2 Prodh Fig4 Dtnbp1 Fzd4 Taok3 Zdhhc21 Bloc1s6 Mettl16 Ak4 Mvd Myo5a Ano8 Gtpbp4 Mfsd8 Usf2 Mir100 Gpatch4 Mpzl3
Ctif Stmn3 Prss56 Appbp2 Nadk2 Slc39a10 Rps21 Tcea2 Tbx10 Hoxc13 Palmd Rab38 Kit Tmem79 Hspd1 Prr9 Phyhd1 Barx2 Dram2 Clcn7 Drd2 Mmgt2 Ovol1 Lef1 Rex1bd
Smoc1 Gramd1b Hcfc1 Eda Slc41a2 Ttc7 Spink12 Eed Kmt2b Pfas Zfp438 Tet1 Per2 Gli3 Afg1l Adat2 Lmna Ptch1 Snrnp40 Srbd1 Drc7 Src Emc4 Mrgprg Pcbp3
Safb2 Mxra8 Eif3c Recql4 Ctsj Tmie Mcoln3 Wdr12 Sis Ap2a1 Sik3 Lrrn3 Rpl24 Sdc2 Slc24a5 Cyb561 Alg9 Zc3h7a Pus1 Arb2a Atp7b Dct Lancl2 Bola2 Rcc2
Ldaf1 Vac14 Dusp7 Alg1 Lmx1a Sox18 Tbx15 Mitf Tubb2a Mical3 Dusp18 Pole4 Caskin1 Sec62 Rlbp1 Tasor2 Taco1 Mbtps1 Cyp19a1 Lpgat1 Ggt1 Hps4 Ace2 Usp39 Zfp746
Hnrnph2 Sema4c Nsdhl Rap2b Acadsb Tmem163 Pacrg Hectd1 1600014C10Rik Tmt1b Zc3h11a Tnks2 Hif1an Oat Ets1 Tmeff1 Zbtb8os Sufu Sbno1 B3glct Coro2b Snx33 Senp7 Ap3d1 Tsnax
Arcn1 Mpzl2 Magoh Gramd2b Rpl38 Mpv17l2 Baz2b Cotl1 AU040320 Lyst
